Organism: Mus musculus
Source: miEAA, GO Annotations indirect mature

microRNAs (36):
- mmu-miR-1199-5p
- mmu-miR-125b-5p
- mmu-miR-134-5p
- mmu-miR-186-5p
- mmu-miR-1930-5p
- mmu-miR-1950
- mmu-miR-1964-5p
- mmu-miR-19a-3p
- mmu-miR-296-3p
- mmu-miR-298-5p
- mmu-miR-3059-5p
- mmu-miR-3073a-5p
- mmu-miR-329-3p
- mmu-miR-351-5p
- mmu-miR-362-3p
- mmu-miR-433-3p
- mmu-miR-448-5p
- mmu-miR-466d-5p
- mmu-miR-466f-3p
- mmu-miR-466h-5p
- mmu-miR-466i-3p
- mmu-miR-466i-5p
- mmu-miR-466j
- mmu-miR-466k
- mmu-miR-466l-5p
- mmu-miR-466m-3p
- mmu-miR-466m-5p
- mmu-miR-466n-5p
- mmu-miR-466o-3p
- mmu-miR-467f
- mmu-miR-470-5p
- mmu-miR-669f-3p
- mmu-miR-669m-5p
- mmu-miR-693-3p
- mmu-miR-712-5p
- mmu-miR-9-5p

microRNA set: toll-like receptor 3 signaling pathway (GO:0034138)
